Organism: Homo sapiens
Source: ChEA3 tissue library, adipose
Content: genes co-expressed with the factor in samples of this tissue

Co-expressed genes (300):
ALG3P1, CYP2F1, RP11-404K5.2, DNAJB8, KLK3, GOLGA6D, RP11-823P9.3, C3P1, PRR21, CYP2A13, RP11-1023L17.2, LL0XNC01-16G2.1, C19orf84, RP11-24M17.5, C16orf96, FGD5P1, MFRP, U82671.8, GFY, LHFPL4, IGFN1, OTOG, RP11-989E6.11, AC069513.1, LRTM2,
RP11-216N14.5, RP11-147B8.4, SPACA6, SPATA31B1P, ZDHHC22, HTR1A, MUC6, POM121L3P, EMX1, CATSPERG, MUC3A, RP11-98J23.1, KRTAP10-10, CYP2A7P1, PROM2, PLEKHD1, ZIC3, PRR36, FOXP3, U82695.5, ABC13-47488600E17.1, AC009299.4, HAP1, MPIG6B, MUC4,
HTR3C, CT476828.20, USP17L11, B3GALT5, GRM4, GPR179, CPNE6, KLK4, CT476828.21, CT476828.5, RP11-798K23.3, KCNJ9, PLK5, PNCK, RP1L1, PNMA5, REXO1L6P, C13orf42, SDK2, CACNA1F, CACNG8, KLK15, KLK2, ACTL11P, RTP5,
VAX1, PLA2G2F, NAT16, RP11-1379J22.7, KCNC1, IGFL1, SLC22A8, TMEM91, DNM1P34, SACK1C, REXO1L1P, MUC12, NIBAN3, CFAP99, CALB1, COX6B2, ASIC4, APOC2, CIMIP5, RP11-240B13.2, RASGEF1A, DMBX1, DBF4B, DDX11L16, NCAN,
SLC6A10P, KLK6, OR7E129P, DNM1P31, ST8SIA2, KRTAP10-9, AC105339.1, LRFN2, FOXG1, RP11-452D2.2, HMGB1P39, DISP3, TLCD3B, GARIN6, RP11-382D8.5, CAPN13, PPP2R2C, USP17L23, AMHR2, KLHL35, TTBK1, MUCL3, GABRP, IFNL3, HRH3,
GOLGA6L2, MUC17, NOS1, KCNA7, ONECUT3, TMEM179, LMX1B, TULP1, C2CD3, CARMIL3, KRTAP10-11, FAM169BP, SPDYE11, SCGB3A2, TUBB4A, KRT9, OPTC, LPO, MOG, MROH7, KCND1, SPATA31D3, GOLGA6L1, TTC9B, SPDYE3,
PRSS27, CFAP74, CABP2, STRC, C10orf71, MAGEC3, RP11-104H15.12, PCSK5, PAX4, TBX6, AC023491.2, PHOX2B, ATXN3, KCNC3, PGLYRP2, IGDCC3, ABHD12B, SLC12A3, ODAD3, RP11-814E24.1, GOLGA6L22, NUTM1, GRM6, CCDC33, RP11-797H7.1,
RP11-848G14.5, DAO, CYP8B1, RP11-483E23.2, CRX, ZAN, FOXI2, RP11-794P6.2, SDR42E2, GOLGA6L7, PRR30, GABRQ, POU2AF1, AL356289.1, EPHA8, TMPRSS6, AC018865.5, FGF22, DPYSL5, MUC2, PRR20C, PAQR6, SH3GL1P1, LRRK1, GNG13,
HM190170.1, ANKLE1, SLC35E3, HTR6, ATP6V0CP1, DUOXA1, RP3-407E4.3, CUX2, ITIH6, AQP6, PROSER3, PALM3, RSPH6A, RSPH10B2, ESPNP, HHLA1, OR2AT2P, CCDC27, SCN2B, FBN3, ONECUT1, CAPN12, DNAH2, HSPB9, RHBG,
POM121L6P, HCN4, EIF4E1B, KNCN, CASP14, ZNF556, NPAP1, USP17L2, ATP1A3, TAS1R2, LDHBP1, MAPK4, RUFY4, SULT2A1, MTCO1P25, MDS2, MAGEA4, LRTOMT, RCVRN, SLC6A3, CA5A, SLC6A11, SLC5A5, MAB21L4, RP11-432M8.5,
ERVW-2, LLNLR-304A6.2, MYADML, TREML2, SCRT2, PAX2, JPH4, GOSR1, GRM2, SLC2A11, OR7E145P, FOXO6, SLC22A11, GOLGA6L6, LPA, FAM120C, SYT3, IZUMO2, SIAH3, ST8SIA5, KASH5, SRRM4, FAM221B, RP11-460E7.8, FUT3,
MUC5AC, AC026369.1, ATP9B, KRT16P3, ARL10, MTCO1P1, ZNF843, TSPAN10, MAST1, KRTAP10-3, RIMS2, GJB4, WDR97, CHRNA4, RP11-702C7.2, SPATA31E3P, TNFRSF13B, SLC23A1, ABCD1P2, ODAD1, SSX13P, ORC6, HHLA2, CACNA1B, NALF2

Transcription factor: ZFHX2 (zinc finger homeobox 2)
